Organism: Drosophila melanogaster
Source: FlyEnrichr library GO Cellular Component 2018
Set type: genes annotated to a Gene Ontology cellular component

Genes (9):
- CG5543 (uncharacterized protein)
- CG6171 (uncharacterized protein)
- His2Av (Histone H2A variant)
- Hus1-like (Hus1-like)
- mre11 (meiotic recombination 11)
- PolH (DNA polymerase eta)
- rad50 (rad50)
- RPA3 (Replication protein A3)
- vilya (vilya)

Gene list: site of DNA damage (GO:0090734)
